microRNA set: cellular response to salt stress (GO:0071472)
Species: Arabidopsis thaliana
Database: miEAA, GO Annotations indirect mature

microRNAs (3):
- ath-miR398c-3p
- ath-miR398b-3p
- ath-miR398a-3p
